Disease: Cardiomyopathy, Hypertrophic, Familial
Species: Homo sapiens
Database: DisGeNET, all sources
UMLS: C0949658
Class: Disease or Syndrome

Score 0.3 or more (11):
- MYBPC3 (myosin binding protein C3)
- MYH7 (myosin heavy chain 7)
- TNNI3 (troponin I3, cardiac type)
- TNNT2 (troponin T2, cardiac type)
- TPM1 (tropomyosin 1)
- MYL2 (myosin light chain 2)
- LAMP2 (lysosome associated membrane protein 2)
- MYH6 (myosin heavy chain 6)
- SLC25A4 (solute carrier family 25 member 4)
- JPH2 (junctophilin 2)
- MYLK2 (myosin light chain kinase 2)

Score 0.1 to 0.3 (33):
- CAV3 (caveolin 3)
- ADM (adrenomedullin)
- BCL2 (BCL2 apoptosis regulator)
- CAPN2 (calpain 2)
- CASP3 (caspase 3)
- CAV1 (caveolin 1)
- CD36 (CD36 molecule (CD36 blood group))
- EDN1 (endothelin 1)
- HTR2B (5-hydroxytryptamine receptor 2B)
- ICAM1 (intercellular adhesion molecule 1)
- NPPA (natriuretic peptide A)
- PEPD (peptidase D)
- PKD1 (polycystin 1, transient receptor potential channel interacting)
- PTPN11 (protein tyrosine phosphatase non-receptor type 11)
- NMNAT2 (nicotinamide nucleotide adenylyltransferase 2)
- MTPN (myotrophin)
- XIRP1 (xin actin binding repeat containing 1)
- ACTC1 (actin alpha cardiac muscle 1)
- PRKAG2 (protein kinase AMP-activated non-catalytic subunit gamma 2)
- FLNC (filamin C)
- MYL3 (myosin light chain 3)
- PLN (phospholamban)
- DES (desmin)
- FHL1 (four and a half LIM domains 1)
- GLA (galactosidase alpha)
- KCNH2 (potassium voltage-gated channel subfamily H member 2)
- LMNA (lamin A/C)
- MT-TG (mitochondrially encoded tRNA glycine)
- MT-TI (mitochondrially encoded tRNA isoleucine)
- RAF1 (Raf-1 proto-oncogene, serine/threonine kinase)
- TCAP (titin-cap)
- CEP85L (centrosomal protein 85L)
- RPL36A-HNRNPH2 (RPL36A-HNRNPH2 readthrough)

Score below 0.1, mostly text-mined (39):
PRH1, PRH2, ACTB, ACE, HLA-C, MYL9, MYL12A, MYL12B, ACTA2, AGT, FXN, ACTN2, APRT, ATP2A2, CALM1, CALM2, CALM3, CALU, CAPN1, DNAH8, GDNF, ITGA9, MEOX1, MFAP1, MYBPC2,
MYH2, PRKAA1, PRKAA2, PRKAB1, SATB1, CCL20, TNNC1, TTN, IMMT, MYOZ2, MAML3, EMC3, MIR134, MIR146A
